Adipose visceral - Plasma cells (cell type enriched in tissue)
Homo sapiens, Human Protein Atlas

Genes (136):
IGKV1-27 IGLC7 PNOC IGKV3-20 IGKV1-8 IGKV2D-24 IGHA2 IGHV3-64D IGHJ4 IGKV2-30 IGKJ2 IGHV3-74 IGHV3-21 IGLV8-61 IGHJ1 IGKV2D-29 IGHV1-69 IGLJ1 IGKV1-5 IGHD IGKV1-33 IGLV2-8 IGKV3D-20 IGLV2-14 IGHV3-64
IGLV4-69 IGHV3-53 IGLC3 IGKV1-6 IGKV1-17 IGLV2-11 IGHV3-48 IGHV3-13 IGLJ2 JCHAIN IGLV10-54 IGHV3-73 IGKV2-28 ENSG00000278263 IGKV1-16 IGKV1D-39 IGLV2-18 IGHV3OR16-9 IGKV4-1 IGHV3-11 IGHJ5 IGLV1-47 IGHV3-20 IGHV2-70 JSRP1
IGHJ6 IGHG2 IGKC IGHV4-4 IGLC1 IGHV1-3 IGKV2D-30 IGHV1-46 IGHV4-59 IGHV3-43 IGKV1-39 IGKV3D-11 IGHV4-28 IGLV3-9 IGLV9-49 PIM2 IGHV2-26 IGHV6-1 IGLC2 IGHG1 IGHV3-35 IGHV1-24 IGLV1-40 IGHV3-15 IGLV3-27
IGKV1-9 IGLV3-19 IGLV3-10 IGHV3OR16-8 IGKJ3 IGLV3-1 POU2AF1 IGLV3-21 IGHV2-5 IGLV2-23 IGHV3-72 IGHV3-49 IGKV3-7 IGKV3-11 IGKV3D-15 IGHM IGHV3OR16-13 IGKV1-37 IGHV3-7 IGHV3-33 IGHJ3 IGKV1D-16 IGKV1D-8 IGKV2D-28 IGHV1-69D
IGHV3-66 IGLJ3 DERL3 IGHV4-34 IGKV1D-33 IGLV3-25 IGKV3D-7 IGHV3-23 IGKJ4 IGHJ2 IGKJ5 IGKV1D-12 IGKV3-15 IGLV6-57 IGLV3-16 MZB1 IGHV4-61 TNFRSF17 IGKV6-21 FCRL5 IGHV4-30-2 IGHV3-30 IGKV1-12 IGHV1-58 IGLV1-44
IGKV2-24 IGHV1-2 IGHV1-18 IGHV5-51 IGHA1 IGLV7-43 IGHV1-45 IGLV1-51 IGHV4-39 IGLV7-46 IGKJ1
